ethanolamine transmembrane transporter activity
Macaca mulatta, Gene Ontology annotations

Enables the transfer of ethanolamine from one side of a membrane to the other. Ethanolamine (2-aminoethanol, monoethanolamine) is an amino alcohol that occurs widely in living organisms as a constituent of certain types of phospholipids, such as phosphatidylethanolamine.

Identifier: GO:0034228
Synonyms: 2-aminoethanol transmembrane transporter activity; ethanolamine permease activity; monoethanolamine transmembrane transporter activity
Parent terms: is a amine transmembrane transporter activity; is a alcohol transmembrane transporter activity
Aspect: molecular function
Evidence codes: IEA electronic annotation

Genes annotated directly: enables, IEA (4):
- FLVCR1 (FLVCR choline and heme transporter 1)
- FLVCR2 (FLVCR heme transporter 2)
- SLC44A1 (solute carrier family 44 member 1)
- SLC44A2 (solute carrier family 44 member 2)
